# broad ribs

Organism: Homo sapiens
Source: Harmonizome dataset HPO Gene-Disease Associations
Set type: phenotype
Association: gene-phenotype associations by mapping disease genes to disease phenotypes
Measurement: association by data aggregation

Increased width of ribs. (Human Phenotype Ontology, HP_0000885)

Genes (13):
FBN1, ADAMTS10, WNT7A, SOST, SMAD4, AMER1, SERPINH1, ATP7A, ARSB, GNPTAB, COMP, SETBP1, PTDSS1

Link: http://compbio.charite.de/hpoweb/showterm?id=HP:0000885
